# GO0035020 regulation of rac protein signal transduction

Organism: Homo sapiens
Source: miEAA, miRWalk GO mature

microRNAs (20):
hsa-miR-92a-3p, hsa-miR-215-5p, hsa-miR-125a-5p, hsa-miR-192-5p, hsa-miR-126-3p, hsa-miR-26a-5p, hsa-miR-30a-5p, hsa-miR-26b-5p, hsa-miR-10a-5p, hsa-miR-1260b, hsa-miR-129-1-3p, hsa-miR-132-3p, hsa-let-7e-5p, hsa-miR-103a-3p, hsa-miR-671-5p, hsa-miR-34a-5p, hsa-miR-181a-5p, hsa-miR-128-3p, hsa-miR-15b-5p, hsa-miR-106b-3p
